rescue of stalled cytosolic ribosome
Gallus gallus, Gene Ontology annotations

A process of cytosolic translational elongation that takes place when a cytosolic ribosome has stalled during translation, and results in freeing the ribosome from the stalled translation complex.

Identifier: GO:0072344
Parent terms: is a cytoplasmic translational elongation; is a ribosome disassembly
Child terms with annotated genes: CAT tailing (1); protein-RNA covalent cross-linking repair (3); rescue of stalled mitochondrial ribosome (3)
Aspect: biological process
Evidence codes: IBA biological aspect of ancestor; IEA electronic annotation; ISS sequence or structural similarity

Genes annotated directly (7):
- USP10 (ubiquitin specific peptidase 10): involved in, ISS
- UFL1 (UFM1 specific ligase 1): involved in, IEA; ISS
- ZNF598 (zinc finger protein 598): involved in, IEA; IBA
- RACK1 (receptor for activated C kinase 1): involved in, IBA; IEA; ISS
- WDR61 (WD repeat domain 61): involved in, IEA; ISS
- PELO (pelota mRNA surveillance and ribosome rescue factor): involved in, IBA; IEA; ISS
- ASCC3 (activating signal cointegrator 1 complex subunit 3): involved in, ISS; IEA

Genes annotated directly: involved in, IEA (17):
- TRNT1 (tRNA nucleotidyl transferase 1)
- RCHY1 (ring finger and CHY zinc finger domain containing 1)
- TCF25 (transcription factor 25)
- GCN1 (GCN1, eIF2 alpha kinase activator homolog)
- ASCC2 (activating signal cointegrator 1 complex subunit 2)
- TRIP4 (thyroid hormone receptor interactor 4)
- TTC37 (tetratricopeptide repeat domain 37)
- RNF14 (ring finger protein 14)
- KLHDC10 (kelch domain containing 10)
- SKIV2L (Ski2 like RNA helicase)
- EIF4E2 (eukaryotic translation initiation factor 4E family member 2)
- GIGYF2 (GRB10 interacting GYF protein 2)
- DDRGK1 (DDRGK domain containing 1)
- CDK5RAP3 (CDK5 regulatory subunit associated protein 3)
- UFSP2 (UFM1 specific peptidase 2)
- ANKZF1 (ankyrin repeat and zinc finger domain containing 1)
- ABCE1 (ATP binding cassette subfamily E member 1 (L blood group))

Genes annotated directly: involved in, IBA; IEA (4):
LTN1 NEMF RNF25 SAYSD1

Further genes annotated to more specific terms (3):
MRPL58, MTRES1, MTRFR
